# cellular response to prostaglandin stimulus

Organism: Homo sapiens
Source: Gene Ontology annotations
Aspect: biological process
Evidence codes: IDA direct assay

Any process that results in a change in state or activity of a cell (in terms of movement, secretion, enzyme production, gene expression, etc.) as a result of a prostagladin stimulus.

Genes annotated directly (1):
- AKR1C3 (aldo-keto reductase family 1 member C3): involved in, IDA PMID:22170488

Further genes annotated to more specific terms (18):
- PTGDR2 (prostaglandin D2 receptor 2)
- PTGFR (prostaglandin F receptor)
- PTGDR (prostaglandin D2 receptor)
- ADCY6 (adenylate cyclase 6)
- PTGER2 (prostaglandin E receptor 2)
- TNFSF4 (TNF superfamily member 4)
- SFRP1 (secreted frizzled related protein 1)
- CCL19 (C-C motif chemokine ligand 19)
- PTGER4 (prostaglandin E receptor 4)
- CCL21 (C-C motif chemokine ligand 21)
- GNB1 (G protein subunit beta 1)
- GNAS (GNAS complex locus)
- IGFBP7 (insulin like growth factor binding protein 7)
- ANKRD13C (ankyrin repeat domain 13C)
- CCR7 (C-C motif chemokine receptor 7)
- AKR1C2 (aldo-keto reductase family 1 member C2)
- AKAP8 (A-kinase anchoring protein 8)
- GNG2 (G protein subunit gamma 2)

Identifier: GO:0071379
Parent terms: is a cellular response to hormone stimulus; is a response to prostaglandin; is a cellular response to lipid
Child terms with annotated genes: cellular response to prostaglandin E stimulus (13); cellular response to prostaglandin D stimulus (6)
